# mitotic recombination-dependent replication fork processing

Organism: Gallus gallus
Source: Gene Ontology annotations
Aspect: biological process
Evidence codes: IEA electronic annotation

Replication fork processing that includes recombination between DNA near the arrested fork and homologous sequences. Proteins involved in homologous recombination are required for replication restart.

Genes annotated directly (2):
- RAD51 (RAD51 recombinase): involved in, IEA
- BRCA2 (BRCA2, DNA repair associated): involved in, IEA

Identifier: GO:1990426
Synonyms: homologous recombination-dependent replication fork processing; mitotic recombination involved in collapsed replication fork processing; mitotic recombination involved in recovery from replication fork arrest; mitotic recombination involved in recovery from replication fork stalling
Parent terms: is a replication fork processing; is a mitotic DNA replication maintenance of fidelity
